GO term: floppase activity
Species: Gallus gallus
Database: Gene Ontology annotations
Description: Catalysis of the movement of a lipid from the cytosolic to the exoplasmic leaflet of a membrane, using energy from the hydrolysis of ATP.
Identifier: GO:0140328
Synonyms: floppase activity (cytosolic to exoplasmic leaflet)
Parent terms: is a ATPase-coupled intramembrane lipid carrier activity
Child terms with annotated genes: glycolipid floppase activity (1); sphingolipid floppase activity (3); phosphatidylcholine floppase activity (5); phosphatidylserine floppase activity (2); phosphatidylethanolamine floppase activity (1)
Aspect: molecular function
Evidence codes: IEA electronic annotation

Genes annotated directly (3):
- ABCA1 (ATP binding cassette subfamily A member 1): enables, IEA
- ABCB1LA (ATP-binding cassette, sub-family B (MDR/TAP), member 1-like A): enables, IEA
- ABCG1 (ATP binding cassette subfamily G member 1): enables, IEA

Further genes annotated to more specific terms (4):
ABCA2, ABCA7, ABCB1, RFT1
